Phenotype: disorganized retina ganglion layer
Species: Mus musculus
Database: Mouse Genome Informatics, Mammalian Phenotype annotations of single-gene genotypes
Description: derangement of the pattern of the innermost nuclear layer of the retina, which contains neurons that project axons through the optic nerve to the brain
Identifier: MP:0008509
Synonyms: disorganised retina ganglion layer
Parent terms: is a abnormal retina ganglion layer morphology

Genes whose perturbation gives this phenotype (5):
- Ccnd1 (cyclin D1): Ccnd1<tm1Dsn>/Ccnd1<tm1Dsn> PMID:7557388
- Dscam (DS cell adhesion molecule): Dscam<del17>/Dscam<del17> PMID:18216855; Dscam<2J>/Dscam<2J> PMID:20715164
- Large1 (LARGE xylosyl- and glucuronyltransferase 1): Large1<vls>/Large1<vls> PMID:16111892
- Ndp (Norrie disease (pseudoglioma) (human)): Ndp<tm1Wbrg>/Y PMID:8789439
- Nr2e1 (nuclear receptor subfamily 2, group E, member 1): Nr2e1<tm1Rtyu>/Nr2e1<tm1Rtyu> PMID:10706625
